Factor: zld (zelda)
Species: Drosophila melanogaster
Database: GTRD 18.06
Method: at least one ChIP-seq meta-cluster of the factor in the promoter, -1000 to +100 bp from the transcription start site

Bound genes (433):
Sema1a, moody, Atx2, CG14100, Rpn6, Unr, TfIIA-S, RpL11, CG5828, px, Lpin, Rpt5, Kank, Gs2, CG1965, CG14434, CG14965, lncRNA:CR42794, CR15345, ND-ASHI, FBgn0086031, TRAM, Pgant5, MFS18, Gprk2,
CG11857, D19B, Dus3, CG32022, dup, Ufsp1, JMJD6, Ent2, PAPLA1, Sec61alpha, fok, CG2816, CG3698, CHMP2B, cm, dsd, PNPase, par-6, Uhg4, CG11309, CG7694, Adck1, CG7632, lncRNA:CR44619, CG6550,
tzn, CG9004, Ripalpha, nkd, CG7099, Fib, Mtap, CG5112, Naa80, eEF1gamma, Ptpmeg2, sloth2, Cchl, Csl4, Son, elav, CG7006, ph-p, Tmem18, CG7639, Hsp27, mir-275, CIA30, CG32982, CG8188,
CG1105, sti, Nup160, Phs, Pdhb, betaggt-I, ttv, Ac78C, Mad, Seipin, Hs2st, Daxx, HmgZ, Kap-alpha3, CG42671, CG10600, CG33332, CG17075, CG7744, CG11089, CG7394, Rsbp15, Vang, Usp32, Klp31E,
imd, Ugalt, FBgn0259705, Smg5, RpL24, Nct, Nelf-E, mRpS10, FBgn0259704, snoRNA:Me28S-A982a, Jwa, RpS4, CG31174, swa, CG15120, CG8389, CG18549, RpL34b, EMC6, CG7071, CG4338, HSPC300, snoRNA:Psi18S-1275, for, CG33155,
CG8306, CG3009, eIF4EHP, Sry-delta, Rack1, Mau2, CG12935, lig, CG32066, Mob2, CG5815, Hsp83, MED6, E23, PIG-L, AGO1, RanBP3, DUBAI, asRNA:CR43470, CG14762, CG2811, CG17778, P5cr, CG5131, Rgl,
mRpS23, sds22, mars, fws, alc, Glo1, cnn, CG6511, CG11247, Nacalpha, sea, CG8176, Mapmodulin, Cp190, Elp5, HPS1, LanB2, Setd3, gro, mRpL53, Pyroxd1, GCS2beta, CG8788, mRpL41, CenG1A,
RpS29, Dp1, Z600, bgcn, RpS15, CG1607, sau, Sox14, snoRNA:Me28S-G3255a, fy, Coq7, CG12299, CG18622, Ing5, Oatp30B, RanGAP, FBgn0026370, RpS27, CG33170, fray, CG2004, CG18428, mir-4981, CG10628, CG43293,
Boot, Rpn3, psidin, pck, bcd, Rab8, Rint1, snoRNA:229, CG8079, sloth1, RpL23A, CG15387, CG4586, CG5355, lncRNA:CR44503, CG34126, Tina-1, Ciao1, goe, Pal1, CG4829, Idh3g, Vha16-5, MRP, CG2126,
Fur1, Rrp6, CG7841, tral, CG8892, E(spl)m3-HLH, betaTub56D, mTor, CG4743, CG33169, CG17977, gb, Cyp6u1, snoRNA:U49:66Db, lncRNA:CR31044, mir-305, CG7737, CG31381, CG8187, muskelin, FBgn0028336, Tusp, dpr20, CG11180, CG31368,
CG15747, CG6962, larp, CG32115, RpL14, dnc, Sesn, Ufc1, SkpA, Atat, Tcs5, snoRNA:Or-aca5, yps, Polr2H, CG43163, CG34140, tank, asRNA:CR45928, tai, Brf, CG8003, RpL7, Pex11ab, CG10747, GlcAT-S,
ninaG, CG13016, unc-5, Trp1, faf, Spn88Eb, CG1635, CG12929, GatA, Rbfox1, Kah, CG42360, stc, CG13896, MED30, Hmt4-20, bs, CG6345, chb, CG44286, CG1792, Mnat9, mRpL23, mts, eIF6,
CG10602, snoRNA:U49:66Da, snoRNA:Me28S-A774b, mRpL47, Kdm3, Sptz, CG10555, CG33331, CG7656, CG3253, RhoGEF4, CG4049, Shc, CG5087, CG2246, CG10413, Vha68-1, CG9147, CG4860, Nuak, Muted, CG3744, Alg3, CG3407, CG32808,
snoRNA:Psi28S-3327a, FBgn0260441, Rbsn-5, snoRNA:Psi28S-2949, CG7601, Trmt6, CG3085, atos, hpo, CG1888, mlt, CG42361, Fbw5, l(2)37Bb, lncRNA:CR45643, CG3163, Mybbp1A, mrt, CG7379, emb, Pih1D1, Hr96, Dus2, Nup37, Lamtor3,
Mkp, ND-42, CG13018, CG4707, CG1785, Mtch, l(2)gd1, CG5611, eIF2A, MED4, CG31789, Mtl, CG33792, CG33695, CG3552, lncRNA:CR46102, tweek, Snx3, Chro, Vha36-1, sp3, FAM21, CG4927, Adk2, CG3437,
eIF2Bbeta, RpL31, snoRNA:Me28S-A774a, CG2924, Taf4, CG12194, RpS15Aa, CG8320, aru, Pdrg1, RhoGAP71E, zf30C, CG1275, tRNA:Asp-GTC-1-4, Cdk4, osi, lncRNA:CR31840, jar, Gnpat, Hpf1, smg, CG9586, CG17896, lncRNA:CR43644, PAN3,
Rev1, CG33116, snoRNA:Psi28S-2444, InR, CG13921, sm, Ssl1, Smyd3, Vps33B, CG31431, alpha-Man-Ib, Vha55, Rtnl1, mrj, Atf3, Tsp3A, RpL36, Rme-8, MFS10, Lk6, Reps, NK7.1, asRNA:CR44512, mtSSB, Fbxl4,
CG8132, mRpL24, CG6833, Regnase-1, lncRNA:CR44392, CG6966, Art3, ave
